Organism: Homo sapiens
Source: ChEA3 tissue library, muscle
Content: genes co-expressed with the factor in samples of this tissue

Co-expressed genes (300):
FCRL5, INTU, TRAPPC3L, LCLAT1, CFAP69, CYP46A1, TEX9, CCDC169, PGBD2, FBXO15, CCDC122, MTRFR, NXNL2, IGFL4, ACSM2A, DELEC1, SPATA6L, IQCF3, TPH2, RP11-749H20.3, SRD5A1, CCDC30, ZNF519, ZDHHC15, B4GALNT2,
SULT1C5P, CLN5, CYB5R4, ZNF471, STK33, GALR1, NOPCHAP1, C4BPB, ZNF670-ZNF695, KYNU, AL023806.1, KLRD1, RPAP2, FRK, UTS2B, DDHD1, ZSCAN30, CCDC125, CTD-2311M21.2, FAM228B, ZC3H11D, ZNF37A, POTEC, ZNF493, RP11-536C10.3,
SLFN12L, XRCC2, SUCLG2P4, ODF2L, PCDHA4, HLA-DQA1, CPN2, CCDC144A, ADAM32, TESPA1, EFCAB6, DYNAP, MIPOL1, NPAP1, CEP43, UNC80, KCNV1, CTD-2554C21.2, EFHC1, CCDC148, GLB1L3, ARHGAP15, PATE4, FAM241A, GSTO2,
ADH4, IYD, C12orf76, ADGRF1, AP002962.1, OLA1P3, TBC1D32, GOLGA2P11, CLLU1, HELB, KIAA1328, B3GAT1, ANKRD36BP2, WHAMMP2, ATXN3, FSIP2, EPPIN, CSMD3, SPEF2, WDPCP, ASTN2, KPNA5, SFT2D2, TCAF2, THUMPD1,
HTN1, FGF13, FAM47E, MAB21L3, ZNF37BP, INO80C, SHC4, SCN1A, CHMP1B2P, NME7, EFCAB3, ALG11, OPHN1, TMEM212, WHAMMP3, ABHD12B, ERVW-1, ORC4, POU5F2, ASB3, ZNF562, NIBAN3, RGSL1, OR11A1, PDE6A,
BLOC1S6, AC008072.1, ZNF780A, PDZD9, LRRK1, POU2AF1, RP11-646I6.3, MMS22L, CDKL5, EYS, OPRM1, RP11-74M13.4, PRDM7, ATP9B, REDIC1, TMEM45A, SLC14A2, KIAA2012, SLC27A5, ZKSCAN3, RDH16, SULT1B1, RP11-308D16.2, ANKRD20A3P, HSD17B2,
DPY19L2P2, TBC1D8B, KIR3DX1, RP11-153M7.3, APOL4, SPTLC3, TPK1, PARP15, RP11-455G16.1, DCDC1, ITK, RP11-307A17.2, DNAH7, WTIP, ANXA13, FBXO24, LDHAL6CP, FTO, ACSM2B, CYB5R5, SIGLEC8, SERPINA10, FAM221A, HHLA1, PACRGL,
CYP3A5, CNGB3, RP11-241F15.3, XKR4, FAM111B, CHP2, CFAP54, CYSLTR1, FAM9B, ZNF200, HTN3, GOLGA2P5, KMO, ATP5MGL, TIGD1, PLEKHD1, RP11-169L17.3, C8orf34, RP11-10O17.1, HTRA4, RP11-124L9.2, CCDC171, SSTR2, NPFFR1, ZNF788P,
ABCC13, CECR7, DNTTIP2, MORC4, GNRHR2, PPIAL4G, AKR1B15, GCSAML, FCRL3, SLC22A25, HLA-L, C4orf36, PLA2G4D, KSR2, TMC2, ZNF347, SHISA9, MGAT4C, TOGARAM2, ADAMTSL3, FAM135B, ANKRD20A8P, ATP10B, RGS13, MOBP,
SLC9A4, PIK3C2G, C12orf60, FOXL2NB, SCD5, SLCO1A2, AP000705.8, ZNF571, GLIPR1L2, MTCO1P1, GRAMD4P3, USH2A, GYG2P1, LINC02898, OR7D2, UGT1A1, KCNMB3, LECT2, SCML4, CALB1, REXO1L1P, DNAH6, RFX4, RP11-226E21.4, RP11-153I24.5,
RP1-274L7.4, ACSBG1, SCG3, TMCO5A, SLC6A20, KLF8, KIF6, TCTN1, RP11-407P18.1, PUS7L, ATP5F1AP10, ANKEF1, ZNF224, C2orf81, CRYBB2P1, AMER2, CA5B, AC073065.3, SKINT1L, RASEF, OR4A14P, GRIN2B, RAD51D, MCF2L2, TPTE2P2,
XKR9, SCGB3A2, FAM3B, GABRG3, MTO1, UGT8, TTC34, CYP2C9, SEPTIN14, KCNJ15, LRTM3, SCIN, SZT2, REL, PCSK5, HYDIN, RGR, SLC35F4, ROCK1P1, RP11-526D8.7, ZNF812P, RP11-47I22.4, CD226, FOXD4L5, CFAP92

Transcription factor: ZNF480 (zinc finger protein 480)
